proton transmembrane transport
Mus musculus, Gene Ontology annotations

The directed movement of a proton across a membrane.

Identifier: GO:1902600
Synonyms: hydrogen ion transmembrane transport; hydrogen transmembrane transport
Parent terms: is a monoatomic cation transmembrane transport
Child terms with annotated genes: energy coupled proton transmembrane transport, against electrochemical gradient (4); synaptic vesicle lumen acidification (20)
Aspect: biological process
Evidence codes: IBA biological aspect of ancestor; IC inferred by curator; IDA direct assay; IEA electronic annotation; IGI genetic interaction; IMP mutant phenotype; IPI physical interaction; ISA sequence alignment; ISO sequence orthology; ISS sequence or structural similarity; NAS non-traceable author statement

Genes annotated directly (38):
- Atp1a1 (ATPase, Na+/K+ transporting, alpha 1 polypeptide): involved in, NAS PMID:24688018
- Atp1a2 (ATPase, Na+/K+ transporting, alpha 2 polypeptide): involved in, ISO; IEA
- Atp1b1 (ATPase, Na+/K+ transporting, beta 1 polypeptide): involved in, NAS PMID:24688018
- Atp5f1d (ATP synthase F1 subunit delta): acts upstream of or within, ISO
- Atp5mc1 (ATP synthase membrane subunit c locus 1): involved in, IEA; ISS; ISO
- Atp6v0a2 (ATPase, H+ transporting, lysosomal V0 subunit A2): involved in, IEA; IBA
- Atp6v0a4 (ATPase, H+ transporting, lysosomal V0 subunit A4): acts upstream of or within, IPI with Atp6v0c-ps1 PMID:11498539; ISA PMID:11498539 | involved in, IEA; IBA; ISO
- Atp6v0b (ATPase, H+ transporting, lysosomal V0 subunit B): acts upstream of or within, ISA PMID:11441017 | involved in, IEA
- Atp6v0e (ATPase, H+ transporting, lysosomal V0 subunit E): acts upstream of or within, ISO PMID:9556572 | involved in, IEA; IBA; ISO
- Atp6v0e2 (ATPase, H+ transporting, lysosomal V0 subunit E2): involved in, IEA; IBA; ISO
- Atp6v1a (ATPase, H+ transporting, lysosomal V1 subunit A): involved in, IEA; IBA
- Atp6v1b1 (ATPase, H+ transporting, lysosomal V1 subunit B1): involved in, IMP PMID:17898041; IEA; IBA; ISO
- Atp6v1b2 (ATPase, H+ transporting, lysosomal V1 subunit B2): involved in, IEA; IBA
- Atp6v1e1 (ATPase, H+ transporting, lysosomal V1 subunit E1): acts upstream of or within, IGI with SGD:S000005859 PMID:11872743 | involved in, IEA; IBA
- Atp6v1e2 (ATPase, H+ transporting, lysosomal V1 subunit E2): acts upstream of or within, IGI with SGD:S000005859 PMID:11872743 | involved in, IEA; IBA
- Atp6v1g3 (ATPase, H+ transporting, lysosomal V1 subunit G3): acts upstream of or within, IC PMID:12527205 | involved in, IEA
- Fxyd2 (FXYD domain-containing ion transport regulator 2): involved in, NAS PMID:24688018
- Hvcn1 (hydrogen voltage-gated channel 1): acts upstream of or within, IDA PMID:16556803 | involved in, IDA PMID:16556803; IEA; IBA; ISO
- Lamp1 (lysosomal-associated membrane protein 1): acts upstream of or within, ISO
- Lamp2 (lysosomal-associated membrane protein 2): acts upstream of or within, ISO
- mt-Atp6 (ATP synthase 6, mitochondrial): involved in, ISS; IEA; ISO
- Otop1 (otopetrin 1): involved in, IDA PMID:29371428; IEA; IBA; ISO
- Otop2 (otopetrin 2): involved in, IDA PMID:29371428; IEA; IBA
- Otop3 (otopetrin 3): involved in, IDA PMID:29371428; IEA; IBA
- Rnasek (ribonuclease, RNase K): involved in, ISS; IBA; ISO
- Slc11a2 (solute carrier family 11 (proton-coupled divalent metal ion transporters), member 2): involved in, IEA | acts upstream of or within, IDA PMID:15024413
- Slc36a1 (solute carrier family 36 (proton/amino acid symporter), member 1): acts upstream of or within, IDA PMID:11959859 | involved in, IBA; ISO; IEA
- Slc36a2 (solute carrier family 36 (proton/amino acid symporter), member 2): acts upstream of or within, IDA PMID:11959859 | involved in, IBA
- Slc36a3 (solute carrier family 36 (proton/amino acid symporter), member 3): involved in, IBA
- Slc4a10 (solute carrier family 4, sodium bicarbonate cotransporter-like, member 10): acts upstream of or within, IMP PMID:18165320
- Slc5a4a (solute carrier family 5, member 4a): acts upstream of or within, IDA PMID:22301059; ISO
- Slc7a11 (solute carrier family 7 (cationic amino acid transporter, y+ system), member 11): involved in, ISS; IEA; ISO
- Slc9a6 (solute carrier family 9 (sodium/hydrogen exchanger), member 6): acts upstream of or within, IMP PMID:24035762 | involved in, IEA
- Slc9a8 (solute carrier family 9 (sodium/hydrogen exchanger), member 8): involved in, IEA; ISS; ISO
- Tcirg1 (T cell, immune regulator 1, ATPase, H+ transporting, lysosomal V0 protein A3): involved in, IMP PMID:21305608; IEA
- Tmem175 (transmembrane protein 175): involved in, ISS; IEA; ISO
- Ucp1 (uncoupling protein 1 (mitochondrial, proton carrier)): involved in, IDA PMID:23063128; ISO; IEA
- Ucp3 (uncoupling protein 3 (mitochondrial, proton carrier)): involved in, IDA PMID:29212043; IEA; ISO

Genes annotated directly: involved in, IEA (90):
- mt-Atp8 (ATP synthase 8, mitochondrial)
- Atp5pd (ATP synthase peripheral stalk subunit d)
- Slc16a1 (solute carrier family 16 (monocarboxylic acid transporters), member 1)
- Atp6v0c (ATPase, H+ transporting, lysosomal V0 subunit C)
- Atp5me (ATP synthase membrane subunit e)
- Slc25a4 (solute carrier family 25 (mitochondrial carrier, adenine nucleotide translocator), member 4)
- Ndufs1 (NADH:ubiquinone oxidoreductase core subunit S1)
- Slc9c1 (solute carrier family 9, subfamily C (Na+-transporting carboxylic acid decarboxylase), member 1)
- Atp5f1e (ATP synthase F1 subunit epsilon)
- Ctns (cystinosis, nephropathic)
- Atp5mg (ATP synthase membrane subunit g)
- Ndufs2 (NADH:ubiquinone oxidoreductase core subunit S2)
- Atp6v0d2 (ATPase, H+ transporting, lysosomal V0 subunit D2)
- Slc25a5 (solute carrier family 25 (mitochondrial carrier, adenine nucleotide translocator), member 5)
- Ndufa2 (NADH:ubiquinone oxidoreductase subunit A2)
- Ndufs4 (NADH:ubiquinone oxidoreductase core subunit S4)
- mt-Nd3 (NADH dehydrogenase 3, mitochondrial)
- Slc9a7 (solute carrier family 9 (sodium/hydrogen exchanger), member 7)
- Slc25a22 (solute carrier family 25 (mitochondrial carrier, glutamate), member 22)
- mt-Co2 (cytochrome c oxidase II, mitochondrial)
- Clcn7 (chloride channel, voltage-sensitive 7)
- Nnt (nicotinamide nucleotide transhydrogenase)
- Atp6v1h (ATPase, H+ transporting, lysosomal V1 subunit H)
- Atp5f1a (ATP synthase F1 subunit alpha)
- Slc25a12 (solute carrier family 25 (mitochondrial carrier, Aralar), member 12)
- Slc18b1 (solute carrier family 18, subfamily B, member 1)
- Slc9d1 (solute carrier family 9 member D1)
- Cox7a1 (cytochrome c oxidase subunit 7A1)
- Slc9a4 (solute carrier family 9 (sodium/hydrogen exchanger), member 4)
- Slc32a1 (solute carrier family 32 (GABA vesicular transporter), member 1)
- Slc15a2 (solute carrier family 15 (H+/peptide transporter), member 2)
- Atp6v0d1 (ATPase, H+ transporting, lysosomal V0 subunit D1)
- Ndufv1 (NADH:ubiquinone oxidoreductase core subunit V1)
- Slc25a18 (solute carrier family 25 (mitochondrial carrier), member 18)
- Atp4a (ATPase, H+/K+ exchanging, gastric, alpha polypeptide)
- Slc15a4 (solute carrier family 15, member 4)
- Atp5pf (ATP synthase peripheral stalk subunit F6)
- Slc47a2 (solute carrier family 47, member 2)
- Ndufa10 (NADH:ubiquinone oxidoreductase subunit A10)
- Slc25a14 (solute carrier family 25 (mitochondrial carrier, brain), member 14)
- mt-Co3 (cytochrome c oxidase III, mitochondrial)
- Atp6v1c1 (ATPase, H+ transporting, lysosomal V1 subunit C1)
- Ndufv2 (NADH:ubiquinone oxidoreductase core subunit V2)
- Slc15a1 (solute carrier family 15 (oligopeptide transporter), member 1)
- Atp6v1c2 (ATPase, H+ transporting, lysosomal V1 subunit C2)
- Slc11a1 (solute carrier family 11 (proton-coupled divalent metal ion transporters), member 1)
- Cox5a (cytochrome c oxidase subunit 5A)
- Slc25a3 (solute carrier family 25 (mitochondrial carrier, phosphate carrier), member 3)
- Slc9b2 (solute carrier family 9, subfamily B (NHA2, cation proton antiporter 2), member 2)
- Atp5mc3 (ATP synthase membrane subunit c locus 3)
- mt-Nd1 (NADH dehydrogenase 1, mitochondrial)
- Slc9a9 (solute carrier family 9 (sodium/hydrogen exchanger), member 9)
- Cyc1 (cytochrome c-1)
- Slc25a27 (solute carrier family 25, member 27)
- Slc9a3 (solute carrier family 9 (sodium/hydrogen exchanger), member 3)
- Ucp2 (uncoupling protein 2 (mitochondrial, proton carrier))
- Slc9b1 (solute carrier family 9, subfamily B (NHA1, cation proton antiporter 1), member 1)
- Atg5lrt (ATP synthase, H+ transporting, mitochondrial F0 complex, subunit G, retrotransposed)
- mt-Nd6 (NADH dehydrogenase 6, mitochondrial)
- Atp12a (ATPase, H+/K+ transporting, nongastric, alpha polypeptide)
- Ndufb7 (NADH:ubiquinone oxidoreductase subunit B7)
- Ndufs3 (NADH:ubiquinone oxidoreductase core subunit S3)
- Asic5 (acid-sensing ion channel family member 5)
- Atp4b (ATPase, H+/K+ exchanging, beta polypeptide)
- Atp5mc2 (ATP synthase membrane subunit c locus 2)
- Slc18a1 (solute carrier family 18 (vesicular monoamine), member 1)
- mt-Nd2 (NADH dehydrogenase 2, mitochondrial)
- Cox4i2 (cytochrome c oxidase subunit 4I2)
- Atp6v1g2 (ATPase, H+ transporting, lysosomal V1 subunit G2)
- Atp6v1f (ATPase, H+ transporting, lysosomal V1 subunit F)
- Ghitm (growth hormone inducible transmembrane protein)
- Slc25a13 (solute carrier family 25 (mitochondrial carrier, adenine nucleotide translocator), member 13)
- Slc9a2 (solute carrier family 9 (sodium/hydrogen exchanger), member 2)
- Sting1 (stimulator of interferon response cGAMP interactor 1)
- Atp6v1g1 (ATPase, H+ transporting, lysosomal V1 subunit G1)
- Atp6v0a1 (ATPase, H+ transporting, lysosomal V0 subunit A1)
- Uqcrfs1 (ubiquinol-cytochrome c reductase, Rieske iron-sulfur polypeptide 1)
- Slc18a2 (solute carrier family 18 (vesicular monoamine), member 2)
- mt-Co1 (cytochrome c oxidase I, mitochondrial)
- Letm1 (leucine zipper-EF-hand containing transmembrane protein 1)
- Slc17a6 (solute carrier family 17 (sodium-dependent inorganic phosphate cotransporter), member 6)
- Slc47a1 (solute carrier family 47, member 1)
- mt-Nd4l (NADH dehydrogenase 4L, mitochondrial)
- Atp5pb (ATP synthase peripheral stalk-membrane subunit b)
- Slc18a3 (solute carrier family 18 (vesicular monoamine), member 3)
- Ndufs8 (NADH:ubiquinone oxidoreductase core subunit S8)
- Uqcrh (ubiquinol-cytochrome c reductase hinge protein)
- Surf1 (surfeit gene 1)
- Slc25a11 (solute carrier family 25 (mitochondrial carrier oxoglutarate carrier), member 11)
- Slc26a11 (solute carrier family 26, member 11)

Genes annotated directly: involved in, IEA; ISO (5):
Atp5f1b, Slc46a1, Slc4a11, Slc9a1, Slc9a5

Complexes and other annotated entities (3):
- Mitochondrial respiratory chain complex I: involved in, IEA
- Mitochondrial respiratory chain complex III: involved in, IEA
- Sodium:potassium-exchanging ATPase complex, FXYD2 variant: involved in, NAS PMID:24688018

Further genes annotated to more specific terms (9):
mt-Nd4, Clcn3, Slc17a7, Atp6v1d, Atp6ap2, Atp6ap1, mt-Cytb, mt-Nd5, Ndufs7
